Organism: Homo sapiens
Source: Probes & Drugs

Targets (4):
- CHRM1 (cholinergic receptor muscarinic 1): cellular pActivity 8.8
- CHRM2 (cholinergic receptor muscarinic 2): cellular pActivity 8.81
- CHRM3 (cholinergic receptor muscarinic 3): cellular pActivity 8.37
- CHRM4 (cholinergic receptor muscarinic 4): cellular pActivity 7.88

Compound: METHYLBENACTYZIUM
